Organism: Homo sapiens
Source: miEAA, NPInter mature

microRNAs (2):
hsa-miR-340-5p, hsa-miR-494-3p

microRNA set: NONHSAG043291
